GO term: succinate transmembrane transport
Species: Danio rerio
Database: Gene Ontology annotations
Description: The process in which succinate is transported across a membrane.
Identifier: GO:0071422
Synonyms: succinate membrane transport; transmembrane succinate transport
Parent terms: is a succinate transport; is a carboxylic acid transmembrane transport
Aspect: biological process
Evidence codes: IBA biological aspect of ancestor; IEA electronic annotation

Genes annotated directly (4):
- slc13a5a (solute carrier family 13 member 5a): involved in, IEA
- slc25a10a (solute carrier family 25 member 10a): involved in, IBA
- slc25a1a (solute carrier family 25 member 1a): involved in, IEA
- slc25a1b (slc25a1 solute carrier family 25 member 1b): involved in, IEA
